Organism: Drosophila melanogaster
Source: FlyBase phenotype annotations (phenotypic class, or the anatomical structure affected)

Genes whose perturbation gives this phenotype (1):
- Cdc42 (Cell division cycle 42): Cdc42<4> PMID:12716918

Phenotype: vertical system neuron
Giant neuron of the lobula plate with a dendritic arbor that extends along the dorsal-ventral axis of the lobula plate and an axon terminal projecting to the protocerebral region (Scott et al., 2002). It receives synaptic input both in lobula plate layer 4 (Mauss et al., 2015), and in the protocerebrum. It has its synaptic output in the latter (Raghu et al., 2007). They innervate both the superior and inferior, posterior slope (Boergens et al., 2018). Cells of this class are involved in the optomotor response (Joesch et al., 2008) and exhibit directionally selective responses during the presentation of vertically moving periodic gratings. Each VS cell possesses its distinct receptive field (Joesch et al., 2008).
Identifier: FBbt:00007516
Synonyms: VS; VS neuron
Parent terms: is a lobula plate giant neuron; is a adult visual projection neuron
